Organism: Homo sapiens
Source: miEAA, miRPathDB KEGG mature

microRNAs (7):
- hsa-miR-204-5p
- hsa-miR-9-3p
- hsa-miR-203a-5p
- hsa-miR-22-3p
- hsa-miR-219b-5p
- hsa-miR-196b-5p
- hsa-miR-203a-3p

microRNA set: Cocaine addiction
